# Rho protein signal transduction

Organism: Sus scrofa
Source: Gene Ontology annotations
Aspect: biological process
Evidence codes: IBA biological aspect of ancestor; IEA electronic annotation; IMP mutant phenotype

An intracellular signaling cassette in which a small monomeric GTPase of the Rho subfamily relays a signal.

Genes annotated directly (4):
- EPS8L1 (EPS8 signaling adaptor L1): involved in, IBA; IEA
- EPS8L2 (EPS8 signaling adaptor L2): involved in, IBA; IEA
- NGFR (nerve growth factor receptor): involved in, IBA; IEA
- RHOA (ras homolog family member A): involved in, IMP PMID:25485583; IBA; IEA

Genes annotated directly: involved in, IEA (13):
AGTR1, ARHGDIA, ARHGEF11, ARHGEF12, CDH13, LRRK2, PDPN, PHACTR4, RHOT1, RHOT2, RIPOR1, ROCK2, RTKN

Genes annotated directly: involved in, IEA; IBA (5):
- ARHGDIB (Rho GDP dissociation inhibitor beta)
- ARHGDIG (Rho GDP dissociation inhibitor gamma)
- GNA12 (G protein subunit alpha 12)
- GNA13 (G protein subunit alpha 13)
- ROCK1 (Rho associated coiled-coil containing protein kinase 1)

Genes annotated directly: involved in, IBA (11):
A0A4X1T5V1, ARHGAP35, ARHGAP5, C1H15orf62, CDC42EP1, CDC42EP2, CDC42EP3, CDC42EP4, CDC42EP5, EPS8, RACGAP1

Further genes annotated to more specific terms (2):
- NTN1 (netrin 1)
- WAS (WASP actin nucleation promoting factor)

Identifier: GO:0007266
Synonyms: Rho mediated signal transduction
Parent terms: is a small GTPase-mediated signal transduction
Child terms with annotated genes: Cdc42 protein signal transduction (2)
